NFXL1 human tf ARCHS4 coexpression
Homo sapiens, Enrichr library ARCHS4 TFs Coexp

Set type: genes whose expression correlates most with the named gene across public RNA-seq samples
Resource: http://amp.pharm.mssm.edu/archs4

Genes (299):
AC069213.4, AK4, AL590762.7, ANAPC1, ANKRD18CP, APEX1, AQR, ARHGAP19, ARL4AP1, ASCC3, ASH2L, ATG5, ATIC, ATM, BANF1P2, BEND4, BMS1, BUB1, BUB1B, BUB3, BZW1, C12orf42, C18orf54, C5orf22, CCDC117,
CCSER1, CCT2, CCT3, CCT4, CCT6A, CCT7, CCT8, CDCA2, CEBPZ, CENPS, CHEK1, CHML, COA1, COPB1, CPSF3, CRIPTO, CSE1L, CSTF3, CTD-2528L19.4, CTPS1, CXADR, DAZL, DCP2, DCUN1D5, DDX18,
DDX27, DDX4, DDX43, DHX15, DHX33, DIS3, DLGAP5, DNAJC25, DNTTIP2, DPEP3, DSCC1, DXO, EIF4E, EPB41L5, ERCC6L, ESCO1, ESRP1, EXOSC9, FAM169A, FAM222B, FAM236A, FBXO45, G2E3, G3BP1, GARS1,
GART, GEMIN4, GEMIN5, GLDC, GMPS, GNL3, GPATCH4, GPBP1, GPHA2, GPR63, HDAC2, HEATR1, HELLS, HNRNPA1P76, HNRNPC, HNRNPF, HSF2BP, HSP90AB1, HSPA9, HSPD1, IARS1, IDH1, IGHV3-41, IGHV3-62, ILF2,
INO80D, INTS13, IPO5, JARID2, KIF20B, KIF23, KIF2C, KLHL18, KNTC1, L1TD1, LARP7, LARS1, LATS1, LDHB, LIN28A, LUZP4, LYPLA1, MAEL, MAGEC3, MAP7D3, MATR3, MED20, MIS18A, MRPL3, MSH2,
MSH6, MTERF3, MTHFD2, MTREX, MYSM1, N4BP2, NAA15, NAA25, NAA50, NANOG, NARS2, NCAPG, NCAPG2, NDC1, NIPBL, NLE1, NLRP9, NOB1, NOLC1, NOP58, NPM1, NR6A1, NUDCD1, NUDT21, NUP133,
NUP153, OBI1, OIP5, OR7E12P, ORC1, PAICS, PDS5A, PHC1, PHF3, PLEKHA5, POLA1, POLQ, POLR2KP1, POU5F1, PPA2, PPAT, PPID, PRPF40A, PSMA4, PSMD12, PTGES3, PTPDC1, PTPN12, PTRH2, PUS7,
QSER1, RAN, RANBP2, RARS1, RBBP8, RBM12B, RBPJ, REC114, RESF1, RFC3, RFXAP, RGPD2, RGS9BP, RIF1, RIMBP3C, RINT1, RMC1, RMND1, RNF138, RNF34, RNF8, RNGTT, RP11-240B13.2, RP11-317B7.2, RP11-327P2.7,
RP11-366M4.11, RP11-674I16.2, RP11-927P21.9, RP3-477M7.5, RRP1B, SAAL1, SALL4, SASS6, SAXO1, SELENOI, SEMA6A, SET, SETX, SF3A3, SF3B1, SINHCAF, SKA3, SKP2, SLC16A1, SLC39A10, SLC49A4, SLC7A3, SLIRP, SMARCA5, SMARCAD1,
SMC3, SNRNP40, SNX29P1, SNX6P1, SOCS4, SPAG5, SPDL1, SQLE, SRPK1, SRSF10, STIL, STOX1, STRBP, SUPT16H, SUSD3, TACC3, TAF2, TAF4B, TAF5, TARS1, TASOR2, TBCC, TCP1, TDP1, TERF1,
TET1, TICRR, TIMCC, TMED2, TMEM69, TMEM87A, TRAF6, TRAV41, TRBV5-4, TRIM71, TRMT1, TSN, TSR1, TTC21A, TTF2, TTK, TUBB8P8, TUBBP5, UBE2G1, UGP2, UNG, USO1, USP10, USP37, USP44,
UTP18, VDAC2, VMA21, VN1R87P, VRTN, WAPL, WDR36, WDR43, WDR75, WEE1, WWC2, XRCC5, ZFP42, ZFP82, ZFR, ZNF137P, ZNF207, ZNF254, ZNF260, ZNF281, ZNF407, ZNF518A, ZNF732, ZPBP2
